Organism: Rattus norvegicus
Source: Alliance of Genome Resources disease annotations
Evidence codes: IEA electronic annotation

Associated genes (1):
- Il2rb (interleukin 2 receptor subunit beta): implicated via orthology, IEA based on IL2RB (Hsa)

Disease: immunodeficiency 63
A T cell and NK cell immunodeficiency characterized by increased numbers but impaired differentiation of NK cells, T cell abnormalities, recurrent infections, and abnormal immune pathway activation resulting in lymphoid proliferation, dermatitis, enteropathy, and hypergammaglobulinemia that has material basis in homozygous or compound heterozygous mutation in the IL2RB gene on chromosome 22q12.3.
Identifier: DOID:0111997
Synonyms: CD122 deficiency; IL2RB deficiency; IL2RB-RELATED CONDITION; IMD63; Immunodeficiency 63 with Lymphoproliferation and Autoimmunity; interleukin 2 receptor, beta, deficiency of
Parent terms: is a autosomal recessive disease; is a T cell and NK cell immunodeficiency
